Creb3l1 (cAMP responsive element binding protein 3-like 1)
Mus musculus, TFLink, small- and large-scale evidence

Targets (3):
- Gcm1 (glial cells missing homolog 1)
- Mmp3 (matrix metallopeptidase 3)
- Slc1a4 (solute carrier family 1 (glutamate/neutral amino acid transporter), member 4)
